Organism: Mus musculus
Source: MSigDB 2026.2.Mm, Mammalian Phenotype Ontology

Members (687):
Sgsm1, Pgap4, Nek9, Slc25a4, Odf1, Dsg1c, Cp, Rnf43, Pcsk4, Pmpca, Mrap2, Dlx3, Atp6v0a1, Btbd2, Gmnc, Cnbp, Ermp1, Hyal2, Camkmt, Ube2m, Lmna, Slc26a1, Nipsnap3b, Idua, 1600014C10Rik,
Sun3, Sox8, Abcb4, Sptbn2, Zfp280d, Dct, Dpp9, Ydjc, Myl4, 1500009L16Rik, Otp, Ccdc18, Tfr2, Cisd2, A1cf, Edem1, Abhd8, Pik3c2a, Cybc1, Ap3s2, Usp31, Grhl3, Actr8, Foxj3, Elof1,
Ctsa, Bcar3, Ap4m1, Slc8a3, Arhgap26, Naaa, Npc2, Csnk1g2, Cdc73, Cyp2c23, Mlx, Zfp445, Tmem225, Pus1, Pou3f3, Hnf4a, Col4a5, Alg9, Usp1, Rxfp2, Zfp61, Lonrf2, Sfrp1, Borcs6, Susd6,
Cyb5d2, Vwa8, Nfatc4, Gm2a, App, Ncs1, Cldn4, Gcgr, Cxcr2, Ninj2, Fbxo42, Slc46a1, Myl12b, Sox18, Abcg8, Txlna, Lpp, Apoo, Kcnh6, Slc7a2, Pls3, Gpd1, Herc1, Hfe, Mtss2,
Bmp3, Chek2, Adipor1, Rnf10, Clcnkb, Nedd4l, Ndrg1, Rab5a, Ajap1, Alg11, Sptlc3, Mc2r, Dnajb14, Ascc3, Txnip, Ddx39a, Ngfr, Trex1, Irf8, Sdha, Samd9l, Baz2a, Pdgfd, Lrrk1, Mmut,
Snapc1, Tent5a, Pierce2, Hamp, Zfp831, Wnk4, Masp1, Gad2, Tbc1d4, Sik3, Tet1, Smc6, Myo7a, Cpt2, C9, 6430548M08Rik, Kcnk12, Lrba, Asxl1, Gimap6, Wdr62, Slco4c1, Lefty1, Cpn1, Pm20d1,
Nedd1, Ampd2, Zfp644, Slc6a6, Ppox, Cdc123, Nmrk2, Ptpdc1, Gcm2, Lonrf3, Hbs1l, Trf, Dcx, Adcy1, Tfap2b, Cyth4, Ube2i, Pou2af3, Rpl38, Igsf9, Ankrd60, Pgpep1, Epha5, Paqr6, Hcfc2,
Exoc3l2, Tamm41, Fnip2, Cdca5, Galnt3, Bcl2l11, Ncf2, Entr1, Pof1b, Phospho1, Ccdc57, Mtnr1a, Slco1b2, Mtarc1, Dnajc30, Spic, Zdhhc20, Rsad2, Tbc1d2, Wdr27, Stx17, Apmap, Tcf21, Foxp3, Slc34a3,
Gfap, Cyp11b2, Abcg2, Moxd1, Cldn2, Akr1b1, Pitx3, Atp5mk, Ergic2, Tnip1, Acsf3, Kcnn4, Pgs1, Slc48a1, Tmem218, Brms1, Gstz1, Tnfrsf11b, Lamp1, Cldn13, Zbtb32, Trim56, Cpe, Pkd2l2, Ofcc1,
Cldnd2, Slc1a1, Slc6a3, Sptssa, Chct1, Cul9, Itgb6, 1700123O20Rik, Mme, Ndufs1, Eftud2, Pklr, Tbl1xr1, Prkab1, Cdh4, Kcne1, Atf2, Spred1, Resp18, Tmem151b, Gigyf2, Cbs, Eif2ak2, Faf1, Hycc1,
Hddc2, Dtnbp1, Sepsecs, Slc7a5, Slc29a3, Tm9sf3, Abca2, Arhgap18, Npr3, Tmem237, Gys2, Znhit1, Grin3b, Syn3, Prkag1, Spatc1, Ccnd2, Fcrl2, Heph, Syt17, Add2, Mpdz, Mxd4, Atp7b, Cln8,
Cul3, Dnase1l2, Fam161a, Atp6v1h, Fam234b, Camsap3, Bach1, Wdr37, Pcsk2, Grk6, Iqce, Gar1, Prkdc, Prep, Cmpk2, Dnajc14, Arhgef6, Dcaf8, Kcnj15, Mrps25, Fam185a, Tmem203, Hsd17b1, Prg4, Rhd,
Smim8, Tbc1d12, Nacad, Nrsn2, Ldlr, Marco, Ncapd3, Rnf168, Ms4a4d, Nae1, Clpp, Setd6, Cyb5d1, Ptms, Zbtb43, Lrrc41, Gstm6, Avpr2, Trappc9, Tlk1, Dnajb12, Fam168a, Gmds, Atp8b1, Htr1f,
Slc28a1, Osbpl6, Ehhadh, 4933402N03Rik, Ireb2, Gna11, Snapin, Btbd9, Asb1, Leprotl1, Cers5, Cyp24a1, Tenm4, Tmem72, Smarca2, Mdk, Espnl, Nfatc2ip, Ttc39a, Tsc22d3, Themis2, Hgsnat, Lrp1b, Emd, Elmod1,
Tmprss15, Itsn1, Fxn, Dnaaf2, Iigp1c, Tmprss6, Agl, Rnf214, Slc38a2, Fbxl5, Erc1, Fgf23, Slc40a1, Wdr45, Vdr, H1f10, Rap1gap2, Ghr, Pdpn, Dpy30, Sema3f, Mtmr3, Pde10a, Padi1, Myof,
Ppp1r26, Rps6kl1, Bach2, Cachd1, Sval1, Ralgapa2, Rnf144b, Fam53b, Atxn7l1, Klk5, Slc4a4, Aqp3, Pla2g4f, Dnaja1, Arrb2, Cep295nl, Hecw1, Cmpk1, Picalm, Fbxw18, Ptdss1, Gprc6a, Agpat1, Ttll6, Sec61a2,
Rnf25, Cul4a, Baz1b, Nisch, Sbsn, Lrrc28, Xdh, Mysm1, Gnas, Clcn5, Ilk, Fbxo7, Hamp2, Smoc2, Chchd10, Hsf2, Sesn3, Irx6, Faah, Epg5, Daam2, Hpx, Prelp, Arpc1b, Uros,
Nfat5, Gng12, Rrm2, Bhlhe40, 1700008P02Rik, Lrch2, Cfap36, Zbtb20, Tpp1, Zfp593, Fdxacb1, Scube3, Klhl3, Itch, Scel, Dbn1, Bag2, Exoc6, Kctd1, Scnn1g, Spta1, Bmpr1b, Zfp106, Ar, Dele1,
Slc38a10, Arhgef10, Kdm4c, Ercc3, Unc13c, Ipo7, Anxa6, Mpzl3, Hectd1, Cisd3, Pth1r, Sorbs2, Ociad1, Macir, Krt9, Slc24a5, Pou3f4, Tmem86b, Gria1, Cebpb, Usp15, Il24, Nr0b1, Irx1, Sun1,
Adam33, Ceacam16, Mtf1, Entpd1, Prdm8, Sptb, Lepr, Trarg1, Fads6, Zbtb44, Epo, Il2ra, Skic3, Wwp1, Tmem68, Slc34a2, Slc38a11, Ren1, Rln3, Htr7, Slc30a10, Pigh, Irf3, Arid3c, Dnah5,
Cdh23, Plekhg2, Ankib1, Dlg4, Carf, Klf1, Fbxw15, Ap2a2, Tcirg1, Prom2, Guca2b, Nr3c2, Diaph2, Ryr1, Eml3, Colec10, Sst, Atrip, Ap4e1, Ecpas, Rrad, Wnk1, Prdx2, Ncald, Nmnat3,
Mcf2l, Bbs7, Dntt, Ptprd, Foxd2, Krt77, C1qc, Kif1b, Eepd1, Vsig8, Epb41, Dusp4, Ndfip2, Bbs4, Zc3h12a, Casr, Cox19, Garin1b, Zfyve28, Slc39a8, Rab20, Cldn19, Casp4, Men1, Dock2,
Exoc4, Myo7b, Avpi1, Pde6a, Duox2, Ftl1, Agap1, Slc38a4, Bace2, Cltrn, Krt32, Epb42, Cln3, Trpv5, Hp, Slc5a2, F10, Pcdh9, Fam184b, Gjd4, Rdh16, Mapkbp1, Pdcd6ip, Trmt10b, Tex101,
Tbc1d30, Mir27a, Kptn, Zzef1, Lurap1, Naa35, Fam186b, Spink13, Wwox, Adck2, Bbs10, Capn10, Bscl2, Dip2a, Cox7a2l, Gatm, Hspa4l, Mt4, Slc9b2, Jam2, Prdm5, Bmp6, Slc12a1, Dipk1a, Apbb1ip,
Kcnj1, Gprin1, Gopc, Hexb, Comt, Plxnc1, Satb2, Nptn, Kl, Ifnl3, Cav1, Hjv, Abcb11, Coasy, Ttc7, Asb15, Gt(ROSA)26Sor, Chn1, Scnn1b, Gpr22, Cbx6, Stx16, Keg1, Hspb8, Cast,
Prkcz, P3h2, Ccdc32, Pja1, B2m, Abcd3, Ank1, Jak1, Rrm2b, Rhag, Cd84, Tm6sf2, Tppp, 4921509C19Rik, 2700054A10Rik, Dynlrb2, Asb5, Duoxa2, Fads1, Lrrc3, Coq6, Stard9, Cacna2d3, Tmem174, Ulk3,
Pdzd8, Rab40c, Prrg2, Dhx30, Camsap1, Mybbp1a, Vsig4, Nub1, Itga8, Syce1l, Nkx2-6, Ush1c, Pnmt, Pot1a, Tmed3, Tk1, Hk1, Paqr5, Zbtb4, Zfp341, Stim1, Cldn16, Slc34a1, Lsm1, Timm22,
Plekha1, Fxyd4, Cyb561, Umod, Clec2d, Fnip1, Ltf, Slc4a1, Enpp4, Slitrk4, Zmym4, Tspan17

Gene list: MP_INCREASED_MINERAL_LEVEL
increase in the concentration of any inorganic substance that has importance in body functions
Exact source: MP:0014535
